Set: UDP-N-acetylglucosamine metabolic process (GO:0006047)
Species: Drosophila melanogaster
Database: FlyEnrichr library GO Biological Process GeneRIF Predicted zscore
Set type: genes predicted for the term from their co-expression with genes already linked to it

Genes (91):
AGO2, aop, Arf1, Arp3, asrij, blanks, CaBP1, CDase, Cdc42, CG3251, CG7054, cindr, cpa, cpb, CtsL1, CycY, Cyfip, Dark, dos, drk, Eb1, egr, ena, EndoGI, Exo84,
fs(1)Yb, gammaCOP, Ge-1, GM130, Gp93, Gr61a, Hipk, Hrs, ImpL2, IntS14, Jra, l(2)gd1, LKRSDH, loco, Madm, Manf, MAPk-Ak2, Mo25, Moe, mst, ncd, Nsun2, Opa1, p115, Pak3,
Pat1, Patj, Pi3K92E, Pngl, pnr, pnt, PPO3, Pvr, Rab11, Rab35, Rab6, Rac1, Rala, raw, RhoGAP18B, Rip11, RNaseZ, S6k, Sara, sau, scaf, scf, scra, Sec6, Septin2,
spi, sqh, SREBP, Ssu72, step, Strica, Swip-1, Syb, Tbce, tsh, Vang, Vps16A, Xbp1, yata, yki, zfh1
